Human papillomavirus KC5 E1 (gene: E1)
Homo sapiens, Enrichr library Virus-Host PPI P-HIPSTer 2020

Set type: human proteins that interact, or are predicted to interact, with a virus or viral protein
Resource: http://phipster.org/

Genes (30):
RBL2, APP, FN1, EZR, TERF2, STAT3, BRCA1, TERF1, SRC, TRIM28, STAT1, RB1, VCP, VCAM1, YWHAZ, YWHAE, SFN, YWHAB, SIRT1, NPM1, YWHAQ, YWHAG, TK1, GRB2, YWHAH,
SQSTM1, ELAVL1, MSN, ATM, TAP2
